Organism: Homo sapiens
Source: miEAA, NPInter mature

microRNAs (8):
- hsa-miR-16-1-3p
- hsa-miR-20a-3p
- hsa-miR-675-3p
- hsa-miR-374b-3p
- hsa-miR-544a
- hsa-miR-4277
- hsa-miR-137-3p
- hsa-miR-217-5p

microRNA set: MTUS2
